# STING mediated induction of host immune responses

Organism: Homo sapiens
Source: Harmonizome dataset Reactome Pathways 2024
Set type: pathway
Association: protein-pathway associations from curated pathways
Measurement: association by literature curation

Genes (16):
- PRKDC (protein kinase, DNA-activated, catalytic subunit)
- TRIM21 (tripartite motif containing 21)
- STAT6 (signal transducer and activator of transcription 6)
- IFI16 (interferon gamma inducible protein 16)
- TBK1 (TANK binding kinase 1)
- STING1 (stimulator of interferon response cGAMP interactor 1)
- MRE11 (MRE11 double strand break repair nuclease)
- NLRP4 (NLR family pyrin domain containing 4)
- XRCC5 (X-ray repair cross complementing 5)
- DDX41 (DEAD-box helicase 41)
- DTX4 (deltex E3 ubiquitin ligase 4)
- NLRC3 (NLR family CARD domain containing 3)
- CGAS (cyclic GMP-AMP synthase)
- IRF3 (interferon regulatory factor 3)
- XRCC6 (X-ray repair cross complementing 6)
- TREX1 (three prime repair exonuclease 1)

Link: https://reactome.org/PathwayBrowser/#/R-HSA-1834941
